# congenital nystagmus 1

Organism: Xenopus tropicalis
Source: Alliance of Genome Resources disease annotations
Evidence codes: IEA electronic annotation

A congenital nystagmus that has material basis in mutation in the FRMD7 gene (FERM domain-containing-7) on chromosome Xq26.

Associated genes (1):
- frmd7 (FERM domain containing 7): implicated via orthology, IEA based on FRMD7 (Hsa), Frmd7 (Mmu)

Identifier: DOID:0111790
Synonyms: congenital motor nystagmus; congenital motor nystagmus 1; FRMD7-related condition; FRMD7-RELATED DISORDERS; FRMD7-related infantile nystagmus; NYS1
Parent terms: is a X-linked recessive disease; is a congenital nystagmus
